Bile acid catabolism
Homo sapiens, Human Protein Atlas

Genes (2):
- AKR1D1 (aldo-keto reductase family 1 member D1)
- SULT2A1 (sulfotransferase family 2A member 1)
